Organism: Homo sapiens
Source: Enrichr library HMDB Metabolites
Set type: enzymes and proteins linked to a metabolite
Resource: http://www.hmdb.ca/downloads

Genes (235):
UBE3C, ASS1, UBA1, UBE4A, TRIM33, HARS1, PDE11A, UBE2F, DARS1, PDE5A, AK2, NEDD4, RNF5, MARCHF9, TRIM11, UBE2E2, PYGB, PRPS1L1, RP11-163G10.1, RNF128, FANCL, GMPS, MARS2, ADPGK, NUDT2,
NARS1, MYLIP, ACSL3, AK4P3, ADSL, RNF2, ZNRF2, RNF8, MARCHF7, NT5C2, HERC2, UBE2Q1, IARS1, PDE10A, LNX1, PRKN, ACSS2, VARS1, RARS1, PDE8B, UBE3A, NT5C3A, LIG3, PDE4A, PDE4B,
EPRS1, YARS2, CARS2, AMPD2, UBA7, BIRC6, DCK, MDM2, UBE2D1, AK1, AMFR, PJA2, PDE6H, FARS2, UBE2G1, SAE1, HUWE1, RAD18, SIAH2, RNF138, NUDT5, MGRN1, HPRT1, KARS1, UBE2L6,
PRPS2, PDE1A, WARS2, RTCA, VARS2, AK3, CANT1, PYGM, MIB1, ACSL6, FHIT, AARS1, NADSYN1, PDE4D, SEPHS1, CNOT4, UBE2G2, MARCHF3, ZNRF1, SLC27A5, SARS1, CBLB, ACSL1, UBE2E3, UBE2Q2,
UBE2S, NEDD4L, UBE2A, UBE4B, ADK, CBL, UBE2U, DZIP3, QARS, TOPORS, ACSS1, UBE2W, RARS2, LARS2, PDE2A, MYCBP2, ENPP3, LIG1, CREB1, PDE8A, MARCHF10, UHRF1, YARS1, TRIM32, SIAH1,
NT5C1A, AK5, MARCHF1, AMPD1, ENTPD1, TRIM5, AK7, LOC51619, TRIM63, ENPP1, ITCH, APRT, PDE6D, UBR1, UBE3B, UBE2D2, AMPD3, WARS1, ENTPD3, NUDT12, PDE3B, FARSB, NT5C, RNF20, TARS3,
UBE2NL, NRF1, TARS2, UBA3, PDE9A, PDE1B, TRIP12, UBE2J1, UBA2, ASNS, GARS1, SEPHS2, ENTPD8, CHFR, PDE4C, UBE2I, ACSL5, UBE2Z, UBE2H, COP1, CDC34, MARCHF5, MARCHF6, LRSAM1, SARS2,
UBE2N, BPNT1, MARCHF2, CCNB1IP1, SMURF1, RNF25, TARS1, MARS1, SYVN1, PRPF19, RNF144B, HLCS, UBE2J2, MARCHF8, ACSL4, STUB1, DKFZP686F1612, UBE2O, UBR2, PDE6G, UBA6, AACS, HERC1, IARS2, PARS2,
NARS2, MID1, UBE2B, LARS1, NT5M, SMURF2, UBE2E1, FARSA, ADCY1, EARS2, WWP2, PRPS1, UBR5, LIG4, PDE3A, UBE2L3, PYGL, DARS2, HINT1, ACSM1, NT5C1B, PDE10A2, UBR4, PDE1C, CBLC,
PJA1, AASDHPPT, UBE2D3, MARCHF4, HERC3, UBE2M, UBE2R2, UBE2C, HARS2, PDE7B

Set: Adenosine monophosphate (HMDB00045)
